Organism: Homo sapiens
Source: Probes & Drugs

Targets (12):
- ADRA1A (adrenoceptor alpha 1A): antagonist; biochemical pActivity 8.4
- ADRA1B (adrenoceptor alpha 1B): antagonist; biochemical pActivity 8.0
- ADRA1D (adrenoceptor alpha 1D): antagonist; biochemical pActivity 9.5
- ADRA2A (adrenoceptor alpha 2A): biochemical pActivity 7.08
- ADRA2B (adrenoceptor alpha 2B): biochemical pActivity 7.18
- ADRA2C (adrenoceptor alpha 2C): biochemical pActivity 7.09
- DRD1 (dopamine receptor D1): biochemical pActivity 4.91
- DRD2 (dopamine receptor D2): biochemical pActivity 7.77
- HTR1A (5-hydroxytryptamine receptor 1A): biochemical pActivity 4.91
- HTR1B (5-hydroxytryptamine receptor 1B): biochemical pActivity 4.91
- HTR1D (5-hydroxytryptamine receptor 1D): biochemical pActivity 4.91
- HTR1F (5-hydroxytryptamine receptor 1F): biochemical pActivity 4.91

Compound: A-123189
